Transcription factor: BEH2 (AT4G36780)
Organism: Arabidopsis thaliana
Source: AGRIS AtRegNet (part 1 of 2)

DAP-seq targets, PMID 27203113 (4936):
LHCB6, AT2G25964, ILP1, TPPD, CYCD3;1, AT3G51750, GA20OX3, AT5G43420, AT3G03320, PSD, MAF3, AT3G03405, AT1G48820, AT5G15570, AT3G31068, AT4G34880, BEH2, YSL5, AT3G52470, AT2G20480, BCAT-2, AT5G40600, AT5G14840, EXO70H3, AT3G52480,
WRKY27, AT1G67010, AT5G33399, AT5G24100, RbcX1, AT5G04090, GPAT2, AT1G02700, BTI3, URE, AT2G26370, AT2G36885, CYB-1, AT1G76360, AT2G36630, AT5G09760, AT4G24200, NUDX15, AT5G40450, EDA6, AT1G24062, FRO3, AT5G63130, MP, AT1G13605,
AT4G39040, AT3G47490, MYB94, ckl12, ERD9, NAS4, AT3G18360, HIS1-3, AT5G02970, AT3G05440, AT2G32030, AT1G59970, AT3G19970, AT5G67410, AT1G71080, POLGAMMA2, AT5G45605, AT4G12450, AT3G13910, AT1G13340, OFP18, AT1G69800, AT2G33160, AGL19, NRPA1,
CYP71B23, AT1G78450, AMT1;2, AT4G14368, COL4, EMB3147, AT3G50350, AT2G46150, AT1G62305, HAC12, AT5G48540, AT1G80040, ARR4, BGAL3, AT3G14890, PPa3, AT1G23052, WNK1, AT1G67280, PSB28, AT1G15740, AT1G52750, AT1G72780, AT5G41380, RABA5E,
AT2G43580, AT3G56060, GGH2, AT4G04692, AT1G23560, AT1G73860, AT1G31030, APEM9, AT1G56165, CYP82F1, GTR1, CAT2, AT3G51180, AT1G19000, AT3G54804, RLP11, ERS, PLA-I{gamma}1, WRKY23, AT4G24140, UGT75B2, CLE43, SLD2, AT5G60700, AT1G61780,
AT3G47341, AT4G32090, GTG1, AT5G42740, BAG2, LHCB4.3, AT2G36690, AK-LYS1, AT1G24147, EPS1, AT3G28690, MS1, AT1G64450, SPD1, SAR1, ANTR2, BLOS2, AT4G39810, AT1G09490, TTN10, ATBRXL2, PSBW, AT1G51870, AT3G55430, AT2G19880,
CIPK4, AT1G79780, AT1G67792, AT4G32760, AT2G25330, AT4G08450, LYK4, AT5G14810, AT1G53330, PUCHI, NAC099, AT1G71970, AT3G62070, AT5G49945, AT5G41120, LCR5, LBD35, AT3G47610, BEH3, AT5G40800, PRP2, AT3G49440, AT5G14140, KUP6, AT3G58230,
AT1G52342, Phox3, AT4G21910, AT3G59850, AT5G57123, AT1G15810, MBD13, ATG12A, DiT1, ARF19, LEA4-5, AT4G04360, AT1G21738, PHT1;9, AT1G71866, AT5G65380, AT2G05800, BRG2, ECP63, AT1G75490, AT3G28155, SPL14, AT1G67300, AT3G26530, TPPF,
AT5G56070, PSRP6, AT1G26750, AT3G09280, AT4G39790, AT3G05600, AT5G47980, AT1G06620, NAC032, DSEL, AT1G56480, AT5G28262, WRKY43, AT1G55615, DRIP2, AT3G11320, AT5G36903, AT4G16970, AT3G52110, FER2, AT5G25840, AT3G44716, SIP2, AT1G60590, AT1G77420,
AT5G41710, AT5G51250, AT5G51360, GC5, AT1G75620, CAX7, HSFA2, AT2G43210, RALFL2, AT3G45730, TIC, AT2G28140, AT5G35870, MCA1, SWEET14, AT5G16410, AT3G50625, AT2G40200, ECI1, AT1G18900, AT1G07220, AT3G21470, DGK1, KINESIN-13A, CPK6,
RKD5, PYL11, AT3G33058, AT4G25260, AT4G26210, MIOX1, CYP714A2, RSH3, MYBL2, NET1B, AT3G17250, AT3G18060, AtLEA4-1, AT4G21920, AT5G49960, AT1G06830, AT2G45610, AT1G14225, GGP1, AT3G11690, ENODL19, AT1G73480, AT2G44370, BLH4, AT5G23470,
PR1, COL1, TAS3b, AT3G13610, PID, PEI1, AT3G13990, AT5G48060, MIR168a, ACA10, RANGAP1, RCAR1, ZIF1, SCAB1, IRT1, MYB73, AT3G49220, NIA2, AT4G33590, LOB, AT4G05360, AT5G08510, AT2G09820, AT2G47780, AT4G11170,
AT2G18340, AT4G23000, AT1G45063, PHOT1, AT5G41140, SAUR21, AT5G41401, AT2G01480, AT5G19473, ATAF1, AT3G62950, AT3G49307, AT1G17400, PLL2, RBOHA, LBD20, AT1G04320, AGL99, AT4G33070, HSFB2A, FAF1, AT5G02811, SYP131, AT2G46380, OXS2,
AT5G47530, AT1G21670, Hsp70b, GLP10, RNEE/G, AT5G47690, MGL, AT5G23850, AT3G61020, AT3G53600, ERD14, AT5G47610, TT7, AT4G11540, CYP79C1, AT1G14010, AT1G71695, AT1G04890, GATA4, DCL2, HA11, AT5G06540, AT3G30410, AT2G05910, AT4G24050,
AT3G02160, WEB1, AT2G43340, AT1G26800, CYP96A15, MIR2111a, AT1G03030, NAC095, HMGB1, AT5G39530, AT3G59650, ATC, AT2G31820, AT5G39580, MAKR4, IAA30, AT2G41312, AT1G70880, AT1G10140, FAF4, NGA3, BCAT3, FT, AT5G43410, AT4G36010,
HA5, AT1G36936, AT1G06540, AT4G08038, AT2G12160, AT2G31005, AT5G15750, AT3G27250, BAK1, UNE1, WRKY40, ORA59, HDG4, ABI4, AT4G17830, UGT73B4, AT2G41890, CYP96A1, CHR1, HA2, AT3G07030, CBL9, AT3G27210, AT4G02940, AT1G76954,
TCP15, DAD1, GPAT8, AT1G19310, FRS5, WOL, AT3G61490, AST91, ST4C, AT2G39980, AT4G22990, AT2G22320, AT2G31610, BUG22, AT2G25890, AT3G24513, AT2G27240, AT5G16800, AT5G45630, AT1G11480, SULTR1;2, AT1G07400, AT3G24060, KDTA, HOG1,
AGL66, HB40, AT5G02580, AT3G53380, AT2G26160, RABG3d, TAF4, AT5G49120, MYB109, AT5G01075, HAI2, SKP2B, NMD3, AT5G02730, AT3G25870, AT4G37175, AT5G17165, ZFP8, AT1G63040, AT1G55100, AT5G42092, AT2G22900, AT3G51360, AT5G18590, AT4G13615,
AT2G05150, AGP10, AT5G56980, AT1G79630, MENG, AT1G36975, AT1G27461, AT4G34170, AT2G46535, AT3G54760, scpl16, NF-YB2, AT1G31380, AT1G23340, AT4G00810, AT4G25250, AT1G67020, AT4G17810, AT5G58150, AT1G55365, AT4G13790, AT3G45420, AT5G13181, MYB113, AT5G16140,
GPX8, AT1G21330, AT5G47510, AT1G07480, AT5G03380, AT3G36659, AT1G48570, AT3G57680, DIP2, CYP81H1, AT3G12320, AT1G07020, DGR2, HB5, LHCB4.1, AT5G17350, HB17, AT2G34590, WRKY41, AT2G36970, AT5G65370, AT4G32820, AT3G30722, ROPGEF1, AT5G07490,
AT5G08240, AT2G05760, AT2G40230, PSAE-1, MIR164c, SKP2A, AT2G33650, ALDH5F1, AT2G42975, AT3G01260, AT2G18980, AT3G48240, UNE5, AT4G16146, AT3G17740, AT3G03773, AT4G12840, AT2G05040, AT5G58900, AT3G42837, AT5G65305, AT5G03204, PIRL9, AT3G22540, AT2G27160,
PUM12, AT1G30720, AT1G07440, UGT78D3, AT5G19740, AT4G10420, MES6, CAMBP25, PAP25, LPPgamma, AT1G30430, AT2G12880, AT5G01750, AT1G10890, AT1G43777, XTH24, AT5G07730, AT2G40350, PBP1, AT3G59580, AT3G25700, CRK24, ERF11, CESA4, AT2G33360,
AOC3, AT1G15290, NRT1.1, AT2G14870, AT5G51150, IPT1, WRKY39, AT5G17950, SRF4, AT4G17720, AT4G32080, UBQ10, AT5G46871, AT5G35860, AT4G10780, AT5G63500, AT3G29170, GA3OX1, AT4G13210, AT2G19220, AT2G36053, AT5G28285, EXPA6, YUC8, ATBETAFRUCT4,
GAT1_2.1, AT1G04970, scpl47, AT4G27415, AT2G25780, AT2G46000, AT5G16460, AT5G51620, AT4G21240, LP1, AT5G21070, AT5G56610, AT2G17740, PP2-B14, AT3G27350, AT3G48660, BS14A, CLC-B, ALB3, AT3G05260, ENGase85A, AOS, AT2G02620, WRKY75, TOPP7,
PDF1, ATRER1A, ECIP1, RTFL21, ATCSLA09, AT1G73390, AT1G22060, AT5G59960, AT1G34095, AT5G29015, AT4G07334, BON3, AT3G11405, AT1G11010, AT1G76994, AT1G53760, AT3G32387, RALF23, AT1G48830, BBX13, AT1G49990, AT1G77250, AT1G30820, AT5G23890, RSZ22a,
AT4G13710, AT3G50665, AT5G26990, AT1G18940, AT1G35560, SSL2, PUM20, CHAL, AT3G52210, AT4G02820, CAC3, AUD1, CYP84A4, BRL2, MAPKKK14, AT3G56200, AT1G13230, AT4G37850, AT4G33800, PRN, AT1G29980, AT5G15430, AT3G51450, RTFL19, AT2G39040,
AT2G35840, AT3G20015, SSL4, BPEp, SBP2, AT1G01130, RABA4E, AT2G07170, AT2G27630, OSM34, NCED9, AT1G10400, PGSIP4, AT1G30640, AT3G15520, AT4G40000, AT4G19550, AT1G55265, Phox2, AT1G70380, GCL1, CLC-D, AT2G24480, AT1G02650, AT2G40680,
RLP7, AT3G27025, AT4G25780, AT4G34320, AT3G48980, AT5G17590, AT2G04740, ADT6, AT4G33840, AT1G10770, AT5G19050, AT5G49760, AT1G50060, MIR777, AT5G55550, PES2, CKX5, AT1G78995, BETA-TIP, AT1G15560, AT2G02830, AT1G77992, AT1G68500, CKS, ALDH2C4,
RAP2.4, AT3G28010, ERF10, AT5G43710, MBD7, NTMC2T6.1, AT3G59440, RPD1, AT4G12290, BBD1, AT5G10200, BAS1, AT3G15640, AT1G03610, AT3G06270, AT4G33467, AT2G33890, PGSIP7, AT2G45730, SAG13, AT1G13670, CRF2, AT1G76980, AT2G36410, TT12,
AZG1, TOE2, AT5G16120, PLDP2, AT3G52510, AT5G58840, AT5G37900, UBC11, BI1, AT3G49810, AT5G65166, AT1G07500, NCED5, EXO70G1, AT3G59450, AT5G54300, AT2G46060, SMAP2, AT5G21110, LGT9, AT5G11090, AT3G22510, SS1, AT4G34380, AT1G11070,
AT5G24970, SIB1, PUB25, AT5G10110, AGL24, FRA8, OCT6, AT2G45910, AT3G58450, AT3G60910, AT5G18460, AO1, CYP78A7, AT5G10420, AT4G10510, sks12, TIFY7, GCP4, AT4G00005, AT3G47280, CYP94B3, AT3G14970, AT1G65875, NTMC2T6.2, AT5G26848,
AT1G42580, DDF1, AT2G04400, AT5G40340, AT1G70820, ACHT4, AT2G05753, AT1G51400, AT3G19430, AT4G25790, PPC2, AT2G35030, AT5G12930, AT3G07830, iqd32, AT3G05500, AT2G38870, CER2, AT4G17800, AT5G03995, AT5G35660, AT3G56870, AT4G00905, SAE2, AT3G50010,
AT1G78860, WRKY47, ECH2, HXK3, AT2G24580, AT5G46640, AT2G31985, AT1G27090, AT1G50220, NFXL2, AT1G43310, AT1G73885, YLMG2, AT1G28680, SAMBA, AT5G23100, AT3G21215, AT3G43291, MDAR1, AT1G77370, AT2G03130, AT4G14300, FLC, AT1G32760, AT1G51990,
AT3G61826, AT5G14011, BAM1, AT1G55220, AT1G20816, CAP1, AT5G47830, AT2G27229, WRKY35, AT5G04810, AT2G42920, AT4G20006, AT5G07685, EXGT-A3, AT1G63340, AT3G02100, AT4G37080, AT1G71280, GAPCP-2, UCNL, AT2G30940, AT5G19120, AT3G17260, AT3G08570, AT1G55360,
PLP8, MES17, AT5G42610, AT4G00872, SHM3, AT3G04470, AT3G07690, AT3G19390, VPS41, AT4G31430, AT1G04360, AT5G01740, AT1G69570, SSP4, AT3G18215, SPT, SEH, AT3G29310, AT1G69360, SK20, AT5G38670, PSK4, AT1G18735, AT2G38660, AT5G19100,
AT1G01471, ICK3, AT1G62510, AT1G63870, AT1G74780, AT5G37795, AT3G45840, AT5G50760, AT2G37030, AT5G50350, PAI2, AT1G68470, RALFL34, AT2G14800, AT3G51130, RLP38, AT1G19840, AT1G76240, NdhL, AT1G12030, AT1G35610, LCR71, AT5G05180, HMG1, TET12,
ARF11, AT4G25090, AT1G64250, AT5G41460, AT2G18090, ATCTH, AHA10, TZP, GAD4, AT5G36960, AT4G17310, AT4G01930, AT3G50610, AT1G78990, AT2G21130, AMT1;4, ZW2, TPR13, CYP81D11, AT4G01575, AT1G04560, CYP724A1, PRR1, HAT14, AT5G46417,
AT5G62900, EBF1, FC2, MPK7, DREB2B, CIP7, AT4G26630, AT3G27270, PGM3, AT1G05520, LGT8, BGLU42, AT4G14315, AT5G22970, AT4G01245, PGSIP8, ACDO1, AT2G27850, AT5G49850, HDA08, BZIP61, AT1G43660, AT3G23840, TUB8, LAC14,
TBL32, AT1G69910, P5CS1, AT2G40008, AT1G26450, EDL3, CML23, AT2G39670, 4CL8, AT2G42950, FP3, NAS1, AT4G34540, AT2G33190, AT5G53588, AT1G29660, LFR, AT3G06895, HB21, AT1G29180, AT2G34510, LigB, AT1G76878, GA1, EMB2279,
MIPS2, GAE3, AT3G09690, AT1G20070, AT4G10540, FDH, MIR319c, AAE3, MIR823, AT2G25697, AT1G31940, AT4G18920, AT4G32105, PYL1, GolS1, AT2G17110, AT2G03080, NUDX14, AT1G56190, ATPMEPCRD, AT5G15910, AT1G47565, AAE7, RAD23C, IPT7,
MIR167c, AGL8, ITPK1, SCL8, RAD23A, HSFA1E, AT3G09595, AGP2, AT5G48770, AT5G19150, AT3G05640, LCR25, AT5G18470, MIR399b, FZL, AT1G11320, WES1, AT3G17100, RS40, AT4G17718, AT2G30766, AT5G10150, B120, AT3G15460, AT1G07050,
CYP94D1, AT1G26690, MYB34, AT4G39560, CER3, AT5G62350, AT1G13990, MIR845a, TRE1, NCED3, SLK1, AT5G54530, XK-1, TMAC2, AT3G19690, AT1G01250, JAL33, TBL15, AT2G05985, AT5G02540, UGT71C5, AT3G53670, SHT, RR5, AT1G05510,
AT3G49030, ROPGEF2, AT5G48385, FBW2, AT5G65920, AT2G45300, AT2G08986, AT3G56340, BSL1, AT1G49830, IDD7, AT5G49700, AT2G22795, TRFL2, OFP6, AT4G17140, AT4G34290, AT5G19270, AT3G42724, AT1G62370, DOF2, GLU2, EMB269, MPK5, AT5G64220,
AT1G33970, SEP3, DFC, LACS4, AT2G29070, AT3G50850, AT2G22590, AT5G10040, AT5G58090, AT1G17940, GSTU9, AT1G53290, AT3G50751, AT4G25580, NIMIN-2, AT3G60090, AT2G23755, ABCG33, Y14, AT2G33847, AT2G33220, AT2G20350, OPR1, AT4G33290, ARFB1C,
BZR1, RTFL1, AT1G77780, TPD1, GSTU18, CRT1b, AT1G02210, CYP702A8, AT5G61890, MYB83, ARO2, AT1G78265, AT5G22730, CYP71A19, XTH7, AT5G48775, AT5G16280, WRKY31, GSL1, ARF16, AT4G29440, AT2G03740, AT1G44820, ST2A, AT3G18510,
AT2G34150, ERD2, AT1G20030, AT5G44310, AT2G17540, RIF10, AT5G65170, AT3G29630, AT2G27590, CNGC18, AT3G44713, AT2G05970, AT2G24420, SUC5, AT2G34620, GPRI1, AT3G27473, AT5G01734, AT3G15650, AT5G14980, EIF3G1, AT1G07740, AT4G22730, AT5G52980, AT1G56470,
MT2A, AT3G24927, NUC, AT5G16200, AT1G69460, SSI2, AT4G14270, XDH1, AHG11, AT3G18170, AT4G17585, AT1G70420, AT1G09260, AT4G32290, AT3G49630, AT5G07020, ACR12, 4CL1, AT2G30630, ECS1, AT5G12270, AT3G50337, AT1G65920, AT2G22600, PYL7,
AT4G25692, AT5G58660, CLPC1, AT3G19000, IAMT1, AT2G15012, AT3G46910, MPPBETA, PSBP-1, AT3G49510, AT1G75800, LAS, AT5G13760, AT1G75060, SAT32, AT3G04920, ABCB14, HHP3, AT4G21445, AT1G76380, AT5G18260, LPR1, GFAT, AT1G56150, AT3G05220,
AT1G25460, GolS2, NUDX25, CPC, HB4, AT5G45220, AT5G63087, AT3G50990, AT3G08885, AT2G44820, PHO2, LON4, AT5G58530, EDL1, AT4G19720, TCP24, AT1G06135, AT2G32430, AT5G16210, AT2G41400, AT5G17820, MYB31, AT2G34990, AT1G25390, AT2G14190,
AT1G55440, MIR169n, BAG7, SPL7, AT1G03740, CKX3, AT4G11876, AT4G15620, FPF1, AT3G08640, AT5G33382, AT4G24840, AT3G22410, AT4G18660, AT1G56130, AT1G03990, AT2G42640, AT3G56210, bHLH093, PHT1;7, FAD3, AT1G55260, AT5G24220, SOT18, GATA13,
NST-K1, AT3G26990, AT1G24010, WIP4, AT5G47380, ABCF1, LCR80, AT2G12680, XW6, AT2G41250, AT1G14430, AT5G66580, AT2G38544, AT3G44610, ADT4, AT1G02816, AT1G25240, AT5G54340, IAR3, AT3G44100, AT1G69150, MYB87, TGA10, AGL94, AT3G24420,
AT4G21903, AT1G16740, TBL10, AT2G25320, UBP22, AT4G36180, AT1G77090, GATA2, AT3G10595, NSI, ftsh7, M17, AT1G10880, HKL3, AT5G42232, FAS4, SHV3, RLP32, AT4G37480, AT3G63210, NUDX19, CYP79B2, ENODL17, USPL1, AT1G75900,
AT5G57310, AT2G16367, EMB3126, AT1G18460, DML2, AT5G61820, CYP97B3, AT1G64460, AT1G66890, AT2G38250, PP2CG1, AT5G64640, AT2G21040, AT1G52942, UVI4-LIKE, NF-YA3, AT2G35208, AT5G14650, UBP6, AT4G29930, TUA6, AT4G01280, AT1G23390, AT4G25280, AT5G25754,
SMC5, AT4G13680, CUC3, CSLA02, AT5G66310, TRX5, AT1G56620, AT5G41740, AT1G61660, AT3G27870, AT1G55175, ATK1, AT2G23790, AT1G64470, AT5G18430, BGLU43, FRS8, AT2G47390, SYP124, AT2G19710, NAC067, GH9B18, ATCES1, AT5G45690, AT2G05950,
MEE12, AT1G14940, AT1G68620, AT3G43710, AT2G29670, YUC11, iqd21, ELM1, AT3G25810, EMF1, PDC2, AT3G61680, IRX14-L, CLE5, AT1G30070, AT5G35960, AT5G03590, AT2G11530, AT5G38780, WOX12, IRE, AT4G30240, AT4G16140, AT4G39986, AT1G75770,
AT1G66760, AT1G02030, AT1G01310, AT1G02391, KNAT3, ASL15, SSP4b, AT2G24240, AT2G42350, SLD1, AT2G27310, AT4G00870, AT1G33610, AT2G14878, AT2G14850, AT4G19220, AT5G26330, OFP1, SUFE2, AT5G02230, AT5G66150, AT3G63233, AT4G02660, ABCC12, AT2G11460,
AT2G03460, UGT78D2, SIZ1, AT2G22790, FMA, SPDS2, PSAH-1, AT1G21000, LPAT2, YAB3, AT1G62214, THA1, AT5G03370, NAP1;4, NTF2A, AT5G37210, ACS11, COR27, AT1G18090, LATE, AT1G04425, CNI1, SDG40, BRH1, AGL44,
CRF6, ATL2, AT1G71370, AT1G21560, AT5G66050, AT2G22530, SKS6, PDX1.2, AT3G06470, NHX3, AT2G03810, AT3G47543, AT5G65925, AT4G34930, GTA2, TAF6B, AT3G47940, AT1G68110, AT5G62910, FAD2, AT1G36070, AT4G15955, AT5G04120, AT4G13840, AT3G63450,
GORK, GRF3, CXE20, NAD-ME2, AT5G36210, UMAMIT13, UGT85A2, SYP73, AT2G02160, HMGB6, AT1G20380, AT5G07360, AT2G44330, AT4G35370, AT4G36530, AT3G05560, SGB1, AT4G25150, LSU3, AT5G16860, SGR5, DES-1-LIKE, KAT1, AT2G26355, AT5G19570,
NGA1, PROT1, BGLU19, ACYB-2, GAUT7, AT2G38905, BZIP60, NAC062, AT1G78250, GIS, SLAH2, AT4G23050, SWEET3, AT1G76870, AT4G12432, AT3G13275, AT1G52190, AT1G33102, YUC6, AT3G12860, AT4G33970, AT1G05340, AT4G02180, AT4G26910, AT4G22592,
ILR2, AT5G52390, AT1G19110, AT3G48346, AT1G57860, AT1G61390, VIM1, AT3G49070, SIR, AT1G30290, CHY1, ZIP9, AT4G23840, AT1G51520, AT2G26380, AT3G11930, AT4G35670, WRKY48, PEX3-1, AT2G35810, AT3G53270, AT2G37478, ANL2, AT3G54130, ACR6,
AT5G36200, CW9, AT1G77680, AtS40-3, JKD, NIH, AT1G15175, PMAT2, AT1G72200, AT3G52740, PREP1, AT1G52330, AT5G63620, AT5G61090, ERF8, AT1G75810, AT4G37250, AT1G68400, RLP26, AT3G56680, AT5G43770, AT1G57540, D6PKL1, AT3G44326, NIP4;1,
AT5G10960, WSIP2, AT5G48900, RGXT3, AT5G17560, PLMT, AT5G18730, CPSF73-II, RIN4, AT1G27595, AT4G38350, AIR12, AT2G40620, AT2G35920, BHLH100, AT1G20875, IPT5, AT3G15350, CRLK1, LCR61, AT1G26930, AT5G37870, AT1G03520, AT3G03680, AAPT1,
AT3G22070, KNAT4, SK13, ENP, AT1G76570, IDL2, SAMC1, RSZ21, AT5G42290, CYP707A1, AT4G12340, AT2G27180, AT2G17590, BIM2, AT4G18440, AT5G17795, AT1G09665, MIPS3, AT5G62710, NYC1, AT4G22820, AT2G18780, APX3, ACS8, AT5G16950,
AT2G18010, AT5G59330, LARP6a, AT4G01865, AT3G07150, AT3G13480, AT4G37620, AT3G06780, AT3G45530, AT4G18680, PGK1, CYP90D1, PAHX, AT4G35160, MYB29, AT5G42620, AT5G37490, AT1G65690, LSH1, AT4G32620, AT5G65600, GASA3, AT5G12340, AT3G62570, AT2G39240,
AT3G14480, AT1G14160, AT1G32410, GLP7, AT3G56330, AT3G22100, OZS1, ASG8, DDL, AT4G02120, HTA7, MAN7, AT4G02360, HVA22B, AT3G59052, AT3G04860, AT1G48840, WUS, AT2G01275, FD4, AT2G38090, ABR1, AT3G54250, LRP1, AT3G06750,
AT2G39270, LOH2, SS3, AT4G36600, AT1G29190, AT3G55390, AT1G30180, AT1G30350, BRC1, AT2G37780, SDS, AT5G61345, AT4G13572, AT3G27095, AT2G17000, AT3G46540, AT5G06740, AT2G45434, KEG, AT1G77200, AGO1, U3B, PIP1B, RALFL21, PRP40C,
AT5G60350, AT3G49820, UBP23, AT4G08490, AT4G19820, SMG7, AT5G45500, AT1G77640, SOL1, PGAZAT, AT2G18570, JAR1, AT2G46550, HSC70-1, KMS2, AT5G52070, AT3G45450, AT5G40320, AT1G13820, AT3G44704, AT4G33540, AT3G52440, CYP71B20, AT1G79420, AT5G36920,
DFL1, GH9C1, AT5G10278, AT1G64710, SKIP1, P1R1, COR15A, AT1G19980, AT3G32050, AT5G13240, RABB1a, LSF1, AT4G18255, HB53, LOG4, CYCD3;3, SQE3, AT2G38900, AT1G47970, AT3G17110, LSH9, OBP2, AT1G22600, RRF, NST1,
AT1G54200, PIL1, ABCG1, AT1G74290, PUM5, AT3G21320, AT2G01540, AT1G25420, SQP2, GSTL3, AT4G13440, PMH1, FIM1, AT1G23040, AT5G05300, AT5G22090, AT1G60060, CYP71A20, AT5G05250, AT2G29170, AT5G01990, ABA4, PP2-B15, SESA1, AT4G36370,
AT3G46450, AT3G57010, HIPP27, IAA20, AT5G15175, GBF2, AT3G56360, AT4G30825, MAPKKK5, UGT75B1, CYP94B1, AT1G22930, AT4G38670, STT3A, CP12-1, MSRB9, CYP86A7, TET3, AT5G52500, HSFB4, AT5G01260, GBF3, AT2G44940, AT1G52990, PLL4,
AT4G30970, AT3G23040, AT1G54820, AT1G75190, AT5G01200, HSD6, LBD4, MAKR6, CID5, AT2G13900, CPSF100, AT3G53250, AT3G21945, NUDT18, AT3G26590, AT4G34560, AT5G53590, BIO1, AT1G72500, AT5G47920, PUP4, AT4G16190, ENODL1, AT4G15700, TOPP3,
AT3G48515, AT5G55860, CHIA, AT1G72100, FDM5, HB-3, RGA1, AT1G28630, AT3G61962, AT2G28625, AT5G43800, ESP3, POP1, AT3G28350, GALS3, SEP1, AT1G29640, P1R3, AT5G48710, CKI1, AT1G05220, VPS9A, AT2G27950, AT3G61920, SAMTL,
TT4, AT1G24330, AT1G06170, AT4G18815, CSN5A, AtMT4b, JAZ7, GA3OX3, PMEPCRA, AT2G36280, AT3G09000, AT5G18840, CRC, RUXF, AT4G01270, AT5G05790, ACR8, CRR2, AT1G18700, AT4G25386, AT5G16090, AT5G51055, AT4G36515, AT3G11530, HAT2,
AT2G45820, ECT8, AT5G10060, AT3G55230, AT2G47960, AT3G48230, AT5G25415, AT1G72760, AUF1, AT5G03110, AT4G05594, AT2G28710, bHLH38, IQD25, AT3G22275, AT1G21528, RGP1, EXPB2, DAW1, RLP29, AT1G13370, AT4G14980, AT5G44568, AT2G12190, AT2G25260,
WRI1, KUP7, PR4, AT5G42090, AT1G04670, ECA4, MIR779, AT3G23910, AT5G02220, AT5G59790, RD20, AT5G11460, AT3G59500, AT2G07180, AT2G42420, UTR1, AT5G08075, S6K2, AT1G42490, RPS9, AT1G03820, AT3G23850, AT5G51670, AT1G30580, GH9C3,
AT1G30150, SAUR36, ROXY1, AT1G52470, SK21, AT4G07666, AT5G54365, AT5G28960, MRL1, AT4G29770, AT2G47440, ABI5, AT5G20000, AT1G09870, AT2G37480, AT5G42950, AT1G23940, ACS2, AT4G25930, MIR824, GLU1, ZIP5, UMAMIT43-psi, PRORP2, HK5,
AT1G35270, AT1G69030, AT1G70782, AT4G24110, AT1G21490, EEL, RLP31, AT5G62580, AT5G66590, ADS1, AT1G22490, AT4G39720, RHA1, AT5G26200, AT3G51370, AT5G29560, KAB1, G3Pp4, AT4G24805, AT5G63350, AT1G19490, ABCG7, AT2G41710, ADAP, AT1G61910,
ARA-2, AT3G15700, AT3G12012, ABA1, AT1G67530, NF-YA2, RRC1, ESK1, AT3G52302, AT5G28560, CLV3, BT1, EXPA8, AT3G16180, HAC1, AT2G23970, ESC, BGAL10, MTM1, AT3G07320, SUC1, AT4G20320, AT2G39170, RGP2, AT5G16170,
MIR447b, DPE1, AT5G40750, AT3G03070, AT2G42005, AT3G28320, AT5G44060, AT5G04000, AT5G24680, AT1G76220, AT1G36185, AT5G53144, ROPGAP3, AT2G31345, AT5G16285, AT3G56410, SD1-29, ACT12, AT5G65650, AGL89, AT1G76290, AT1G63140, GATA1, SCPL49, CBL10,
STE14A, AT4G26660, AT1G62950, BBX15, MYB122, AT4G35130, AT3G32383, AT5G66080, MYB51, AT1G73660, AT4G22960, AT2G42750, AT3G18600, GDU3, RIN13, AT2G38520, AT1G63300, AT1G62420, AT1G72210, AT5G05190, AT1G74929, NET3C, NAC019, TIR1, ATE1,
AT2G04680, AT5G04070, MYB32, CYTC-2, RKP, IPK1, FBS3, SP1L4, AT1G73350, AT5G37175, PRK6, AT3G09590, AT1G14590, E12A11, UGT84A1, YSL8, AT1G79150, JAZ6, KP1, AT1G01260, SYP52, AT2G30560, HCF107, AT3G60340, UGT85A5,
AT4G06672, HB25, PEX22, ASL1, AT3G54460, MAML-4, AT4G15140, KASI, AT4G27530, AT4G20040, SUT2, AT2G34540, RBL2, AT3G58080, CYP705A24, AT4G28290, AT5G41280, AT5G03980, AT3G53550, AT2G43255, AT2G34820, AT5G18920, AT5G17140, AAE17, AT1G21770,
GATL2, AT1G09250, HCF244, AT3G05770, AT2G14247, AT1G77682, AT5G55125, IBR3, BAT5, AT3G53040, BGAL17, PME1, AT4G24090, AT5G54520, AT3G28650, AT5G42825, AT1G76620, AT4G15390, AT3G56510, AT1G01670, AT3G29190, TPPE, AT5G14090, AT5G37990, AT5G53710,
AT2G18540, AT3G56050, AT3G52800, AT1G11970, CYP78A9, AT2G41990, TIL, AT4G17420, NDPK2, ATBFRUCT1, AT1G55240, MTM2, AT3G51990, CYP96A2, AT2G46493, AT2G45810, AT4G22785, BGAL8, MOP10, AT1G31163, AT3G05858, AT1G07850, SDH2-3, AT4G17940, AT1G10350,
AT5G49100, AT4G17690, AT1G43897, AT3G22450, AT2G21010, AT2G22510, DAU1, AT1G55700, LOG6, UVR8, AT1G23750, ATMAP65-6, AT2G04045, AT4G08033, AT2G43945, AT1G80250, AT1G14200, AT2G01130, CYT1, PME61, AT2G44920, AT3G13340, FUS3, ABCB19, AT3G48210,
AT1G21940, LCR58, PLP9, OCT5, AT2G47560, AT1G68670, SIB2, CAX4, AT5G37710, MIF2, AT1G65570, AT2G36916, AT1G79520, VHA-E3, CYP735A2, AT4G38030, AT4G11160, AT4G32790, AT3G55570, AT3G61810, AT2G16980, AT4G20080, AT4G39590, AT3G24600, KCS1,
DOF1, AT3G45070, HVA22A, KUP10, AT1G60200, AT4G10845, PIF4, AT2G21350, AT2G25790, AT5G38440, AT1G24130, AT5G11680, NF-YC2, AT3G16010, AT1G31270, WOX4, AT1G15170, ERF4, AT5G22160, MAX2, AT5G35580, AT5G42591, SWEET12, AT3G26511, AT2G40530,
AT1G61400, GAUT3, AT3G17380, AK-HSDH I, ARR9, AT2G01610, NCRK, TET2, BHLH32, AT4G21020, AT1G14345, AT2G45380, SDH2-1, AT5G50150, AT1G49460, OPT3, CYP78A8, AT1G36060, YLS2, AT4G31080, WRKY70, CALS1, ACHT1, AT3G11673, AT1G55530,
EXPA15, LON3, PEN2, AT5G66985, AT4G15450, GulLO5, HAE, AT1G12320, AT4G40070, AT4G16810, AT4G29920, AT3G51000, AT3G17520, AGL92, AT1G14910, ALDH3I1, AT2G22241, AT1G29080, DTA2, AT2G47790, AT1G02890, AT1G77060, AT5G15190, LSH6, AT4G17360,
AT4G37170, AT1G02660, AT2G19410, AT4G16490, SETH3, TIFY8, ST4B, SBP1, UNE7, ATL9, ESE1, PTAC17, FIB4, AT4G17560, AT3G27420, AT3G26820, AT3G56275, SRF6, AT4G17780, AT4G30180, ETFALPHA, AT1G24060, NodGS, ASG7, ATL43,
AT3G22490, AT5G07030, TIM23-1, LBD39, NF-YA9, UGT71B8, AT1G31050, AT1G27930, AT1G24580, AT4G20230, AT1G19320, AT3G28220, NCED6, AT3G44970, SNRK2.1, CSLG2, AT5G54400, AT2G36430, AT1G15670, AT4G28085, AT3G03440, AT1G48100, PCK2, AT4G23490, AT1G70209,
AT4G28840, AT3G55870, AT2G05610, AT3G15910, AFP2, AT3G49668, CMPG2, AT5G25757, SHR, AT5G47900, AT2G38820, ALY2, AT5G27920, AT5G66860, PME2, AT1G74448, AT3G61420, AT1G52900, NRPB6A, AT4G37860, AT4G16442, AT1G61490, AT5G27925, AT5G57181, AT5G01170,
FAR5, AT5G28145, AT5G59080, AT2G03000, UGT85A1, AT1G78150, AQI, AT3G52535, CHX12, AT4G14730, HCF136, AT3G56370, UGT76E1, MRPL11, DWF5, AT1G57600, ERF1, AT1G35430, STZ, SIM, AT4G39361, PRA1.B3, AT4G33890, AT2G25720, AT1G02460,
CRL, AT3G61260, FAR4, AT3G59020, AT4G32272, AT2G40745, AT4G19430, AT5G01210, AT3G09060, FAP1, AT3G26000, RPE, AT1G17230, VCS, AT1G09660, AT1G05840, AT4G11570, BRI1, AT5G44255, AT2G38970, ADC2, AT4G01870, AT5G16990, AFO, ACR1,
E1 ALPHA, ABCG2, AT1G52430, AT1G60480, TXND9, PIPK10, AT5G28400, AT2G38610, ABCC14, XERO1, Lhca5, AT1G63810, AT2G46140, NDA2, AT1G49032, OTLD1, AT1G04140, AT2G37810, AT1G26799, ATR2, AT3G51400, ARO1, AT1G48960, SHI, PD1,
FBA1, AT4G15000, AT4G26820, EDM2, AT5G43870, AT2G20635, AT2G36650, GRF6, SUA, CYCP2;1, AT2G04110, AT3G02010, AT1G04660, AT1G33110, CIPK18, AT4G39985, AT1G29785, AT4G05049, SOBIR1, AT1G26976, AT3G45446, EXPA4, PPa4, CRF10, SRF5,
MIR393b, AT3G55960, AT3G06760, NFS1, AT4G33700, MYB11, AT1G38710, AT5G52680, AT4G30250, AT1G07210, SCPL7, AT1G44180, PDH-E1 BETA, AT2G46520, AT5G66820, AT5G01849, DABB1, AT4G32285, AT2G32150, AT1G21060, ALY1, AT5G47420, IAA7, AT5G39790, AT1G75050
